Organism: Homo sapiens
Source: miEAA, miRWalk GO mature

microRNAs (64):
hsa-miR-99b-3p hsa-miR-1229-3p hsa-miR-340-5p hsa-miR-17-3p hsa-miR-30a-5p hsa-let-7e-5p hsa-miR-423-3p hsa-miR-30c-5p hsa-miR-26b-5p hsa-miR-197-3p hsa-miR-92a-3p hsa-miR-18a-3p hsa-miR-140-3p hsa-miR-210-3p hsa-miR-377-3p hsa-miR-744-5p hsa-miR-93-5p hsa-miR-191-3p hsa-miR-124-3p hsa-miR-101-3p hsa-miR-98-5p hsa-miR-375-3p hsa-miR-128-3p hsa-miR-324-3p hsa-miR-378a-3p
hsa-miR-155-5p hsa-miR-203a-3p hsa-miR-99a-5p hsa-miR-10a-5p hsa-miR-106b-5p hsa-miR-484 hsa-miR-122-5p hsa-miR-320a-3p hsa-miR-148b-3p hsa-miR-331-3p hsa-miR-373-3p hsa-miR-34a-5p hsa-miR-149-5p hsa-miR-129-5p hsa-miR-125b-5p hsa-miR-1-3p hsa-miR-335-5p hsa-miR-130b-3p hsa-miR-23b-3p hsa-let-7d-5p hsa-miR-16-5p hsa-miR-342-3p hsa-miR-103a-3p hsa-miR-7-5p hsa-miR-196a-5p
hsa-miR-33a-5p hsa-miR-877-5p hsa-miR-215-5p hsa-miR-218-5p hsa-miR-222-3p hsa-miR-192-5p hsa-miR-29a-3p hsa-miR-374b-5p hsa-miR-183-5p hsa-let-7b-5p hsa-miR-1226-3p hsa-miR-769-3p hsa-miR-193b-3p hsa-miR-24-3p

microRNA set: GO0030145 manganese ion binding
